Phenotype: molybdenum cofactor depletion hypersensitive
Species: Caenorhabditis elegans
Database: WormBase phenotype annotations
Description: Animals are more sensitive to the depletion of molybdenum cofactor from the diet compared to control animals.
Identifier: WBPhenotype:0002524
Synonyms: dependent on dietary molybdenum cofactor
Parent terms: is a response to molybdenum cofactor depletion abnormal

Genes whose perturbation gives this phenotype (6):
- moc-1 (MoaB/Mog domain-containing protein): (allele) WBPaper00056452
- moc-2 (molybdopterin molybdotransferase): (allele) WBPaper00056452
- moc-3 (Molybdopterin-synthase sulfurtransferase): (allele) WBPaper00056452
- moc-5 (GTP 3',8-cyclase): (allele) WBPaper00056452
- nmrk-1 (Molybdopterin synthase catalytic subunit): (allele) WBPaper00056452
- suox-1 (Cytochrome b5 heme-binding domain-containing protein;sulfite oxidase): (allele) WBPaper00056452
